Organism: Mus musculus
Source: Mouse Genome Informatics, Mammalian Phenotype annotations of single-gene genotypes

Genes whose perturbation gives this phenotype (162):
- Rac2: Rac2<tm1Mddw>/Rac2<tm1Mddw> PMID:11581314
- G6pc2: G6pc2<tm1.1Pesa>/G6pc2<tm1.1Pesa> PMID:20439719
- Ptprcap: Ptprcap<tm1Tkda>/Ptprcap<tm1Tkda> PMID:9607926
- Themis: Themis<tm1Gasc>/Themis<tm1Gasc> PMID:19597499
- Cd86: Cd86<tm1Shr>/Cd86<tm1Shr> PMID:15467837; Cd86<tm1Shr>/Cd86<tm1Shr> PMID:10477557
- Cd48: Cd48<tm1Rsr>/Cd48<tm1Rsr> PMID:9927686
- Fyb1: Fyb1<tm1Gak>/Fyb1<tm1Gak> PMID:11567141
- Tnfrsf13c: Tnfrsf13c<Bcmd1>/Tnfrsf13c<Bcmd1> PMID:15368291
- Prkce: Prkce<tm1Bsca>/Prkce<tm1Bsca> PMID:11696589
- Lcp2: Lcp2<tm1.1Wz>/Lcp2<tm1.1Wz> PMID:19401562
- Prkch: Prkch<tm1.2Gasc>/Prkch<tm1.2Gasc> PMID:22155788
- Il10: Il10<tm1Cgn>/Il10<tm1Cgn> PMID:17579057
- Ccl5: Ccl5<tm1Hso>/Ccl5<tm1Hso> PMID:11890717
- Mmp19 (matrix metallopeptidase 19): Mmp19<tm1Rase>/Mmp19<tm1Rase> PMID:18523579
- Ets1: Ets1<tm2Jml>/Ets1<tm2Jml> PMID:9806641
- Dbnl: Dbnl<Gt(betageo)11Byg>/Dbnl<Gt(betageo)11Byg> PMID:16055701
- Lat: Lat<tm1.1Lov>/Lat<tm1.1Lov> PMID:12065840
- E2f1: E2f1<tm1Meg>/E2f1<tm1Meg> PMID:11754817
- Map4k3: Map4k3<Gt(RRO270)Byg>/Map4k3<Gt(RRO270)Byg> PMID:21983831
- Tnfrsf1b: Tnfrsf1b<tm1Mwm>/Tnfrsf1b<tm1Mwm> PMID:11739497
- H2-DMa (histocompatibility 2, class II, locus DMa): H2-DMa<tm2Liz>/H2-DMa<tm2Liz> PMID:12646641
- Ptpn9: Ptpn9<tm1Dny>/Ptpn9<tm1Dny> PMID:16330817
- Mapk14: Mapk14<tm1Jda>/Mapk14<tm1Jda> PMID:19011223
- Skap1: Skap1<Gt713Lex>/Skap1<Gt713Lex> PMID:17646386
- Selenok: Selenok<tm1.2Itl>/Selenok<tm1.2Itl> PMID:21220695
- Itgb2: Itgb2<tm2Bay>/Itgb2<tm2Bay> PMID:15210787; Itgb2<tm1.1Arte>/Itgb2<tm1.1Arte> PMID:23823319
- Ptger4: Ptger4<tm1Sna>/Ptger4<tm1Sna> PMID:12740571
- Nfkbia: Nfkbia<tm1Fey>/Nfkbia<tm1Fey> PMID:11067893
- Ppm1d: Ppm1d<tm1Lad>/Ppm1d<tm1Lad> PMID:11809801
- Cdk6: Cdk6<tm1Bbd>/Cdk6<tm1Bbd> PMID:15315761
- Lrfn2: Lrfn2<Tg(CD2-Myb/en)5Kmw>/Lrfn2<+> PMID:7926766; Lrfn2<Tg(CD2-Myb/en)5Kmw>/Lrfn2<Tg(CD2-Myb/en)5Kmw> PMID:7926766
- Nfkb1: Nfkb1<tm1Brv>/Nfkb1<tm1Brv> PMID:9529315; Nfkb1<tm1Sley>/Nfkb1<tm1Sley> PMID:19060899
- Cdkn1b (cyclin dependent kinase inhibitor 1B): Cdkn1b<tm1Jro>/Cdkn1b<tm1Jro> PMID:11565035
- Clec4d: Clec4d<tm1.1Cfg>/Clec4d<tm1.1Cfg> PMID:23118208
- Cd5: Cd5<tm1.1Chra>/Cd5<tm1.1Chra> PMID:22904299
- Il2rb: Il2rb<tm1Mak>/Il2rb<tm1Mak> PMID:12196288
- Lck (lck proto-oncogene, Src family tyrosine kinase): Lck<tm1Dbs>/Lck<tm1Dbs> PMID:16923964
- Cd2ap: Cd2ap<tm1Shaw>/Cd2ap<tm1Shaw> PMID:10514378
- Jak3: Jak3<tm1Ljb>/Jak3<tm1Ljb> PMID:7481767; Jak3<tm1Ljb>/Jak3<tm1Ljb> PMID:9016869
- Prkcq: Prkcq<tm1.1Bai>/Prkcq<tm1.1Bai> PMID:12782715; Prkcq<tm1Litt>/Prkcq<tm1Litt> PMID:10746729; Prkcq<tm1Litt>/Prkcq<tm1Litt> PMID:15528385; 2 more
- Il1r1: Il1r1<tm1Roml>/Il1r1<tm1Roml> PMID:12672065
- Il21r: Il21r<tm1Wjl>/Il21r<tm1Wjl> PMID:18779574
- Il2rg (interleukin 2 receptor, gamma chain): Il2rg<tm1Cgn>/Il2rg<tm1Cgn> PMID:7831294; Il2rg<tm1Cgn>/Y PMID:7831294; Il2rg<tm1Wjl>/Y PMID:7697543
- Diaph1: Diaph1<tm1.1Sna>/Diaph1<tm1.1Sna> PMID:17682067
- Card11: Card11<tm1Vmd>/Card11<tm1Vmd> PMID:12867037; Card11<m1Btlr>/Card11<m1Btlr> PMID:19260764
- Ccnd3: Ccnd3<tm1Pisc>/Ccnd3<tm1Pisc> PMID:14706337; Ccnd3<tm1.1(Ccnd2)Iaai>/Ccnd3<tm1.1(Ccnd2)Iaai> PMID:23079656
- Mapk9: Mapk9<tm1Mka>/Mapk9<tm1Mka> PMID:10021384
- Ciita: Ciita<tm1Ccum>/Ciita<tm1Ccum> PMID:8624807
- Lrrc8a: Lrrc8a<tm1.1Geha>/Lrrc8a<tm1.1Geha> PMID:24752297
- Hrh1: Hrh1<tm1Wtn>/Hrh1<tm1Wtn> PMID:9989982
- Serpina3g: Serpina3g<tm1.1Arp>/Serpina3g<tm1.1Arp> PMID:22745374
- Cd4: Cd4<tm1Litt>/Cd4<tm1Litt> PMID:8467804
- Ikzf4: Ikzf4<tm1.1Etms>/Ikzf4<tm1.1Etms> PMID:26062998
- Pik3cg (phosphatidylinositol-4,5-bisphosphate 3-kinase catalytic subunit gamma): Pik3cg<tm1Pngr>/Pik3cg<tm1Pngr> PMID:10669416
- m1Nish: X/m1Nish PMID:23690476
- Lepr: Lepr<tm4Mgmj>/Lepr<tm4Mgmj> PMID:20068132
- Cd83 (CD83 antigen): Cd83<lcd4>/Cd83<lcd4> PMID:15322158
- Havcr2: Havcr2<tm1Bmed>/Havcr2<tm1Bmed> PMID:22875804
- Ppp3ca: Ppp3ca<tm1Jse>/Ppp3ca<tm1Jse> PMID:8627154
- Tespa1: Tespa1<tm1Smoc>/Tespa1<tm1Smoc> PMID:22561606
- Il2: Il2<tm1Hor>/Il2<tm1Hor> PMID:1830926
- Zap70: Zap70<m1Saka>/Zap70<m1Saka> PMID:14647385; Zap70<tm2.1Weis>/Zap70<tm2.1Weis> PMID:19841086
- Nckap1l (NCK associated protein 1 like): Nckap1l<m1Iri>/Nckap1l<m1Iri> PMID:19015308
- Fyn: Fyn<tm1Sor>/Fyn<tm1Sor> PMID:1387588; Fyn<tm1Rmp>/Fyn<tm1Rmp> PMID:1516132
- Itgam (integrin alpha M): Itgam<tm1Bll>/Itgam<tm1Bll> PMID:15210787
- Bclaf1: Bclaf1<tm1Raz>/Bclaf1<tm1Raz> PMID:19008920; Bclaf1<tm1Raz>/Bclaf1<+> PMID:19008920
- Terc: Terc<tm1Rdp>/Terc<tm1Rdp> PMID:10654945
- Sucnr1: Sucnr1<tm1Dgen>/Sucnr1<tm1Dgen> PMID:18820681
- Ccr5: Ccr5<tm1Sush>/Ccr5<tm1Sush> PMID:12524535
- Tusc2: Tusc2<tm1Avi>/Tusc2<tm1Avi> PMID:28351997
- Bcl2l1 (BCL2-like 1): Bcl2l1<tm1Cant>/Bcl2l1<tm1Cant> PMID:12093873
- Crh: Crh<tm1Maj>/Crh<tm1Maj> PMID:15843539
- Cd226: Cd226<tm1.1Cln>/Cd226<tm1.1Cln> PMID:19029380
- Slfn2: Slfn2<m1Btlr>/Slfn2<m1Btlr> PMID:20190759
- Tnfsf13b: Tnfsf13b<tm1Msc>/Tnfsf13b<tm1Msc> PMID:15368291
- Rela: Rela<tm1Yuo>/Rela<tm1Yuo> PMID:9120401
- Ighm: Ighm<tm1Cgn>/Ighm<tm1Cgn> PMID:10843660
- Relb: Relb<Tg(H2-K1/GH1)106Bri>/Relb<Tg(H2-K1/GH1)106Bri> PMID:1443055
- Myc: Myc<tm1Atp>/Myc<+> PMID:11742404; Myc<tm2.1Atp>/Myc<+> PMID:11742404; Myc<tm1Atp>/Myc<tm2.1Atp> PMID:11742404; 1 more
- Itgal: Itgal<tm1Bll>/Itgal<tm1Bll> PMID:15210787
- Rag2: Rag2<tm1Avla>/Rag2<tm1Avla> PMID:17476358
- Ccdc88b: Ccdc88b<m1Pgrs>/Ccdc88b<m1Pgrs> PMID:25403443
- Erap1: Erap1<tm1.1Gnie>/Erap1<tm1.1Gnie> PMID:17277129
- Ripk2: Ripk2<tm1Flv>/Ripk2<tm1Flv> PMID:11894098; Ripk2<tm1Ghc>/Ripk2<tm1Ghc> PMID:11894097
- Cd28: Cd28<tm1Mak>/Cd28<tm1Mak> PMID:7688139; Cd28<tm1Shr>/Cd28<tm1Shr> PMID:11285307; Cd28<tm1Jmg>/Cd28<tm1Mak> PMID:16908623; 3 more
- Cd44: Cd44<tm2.1Ugu>/Cd44<tm2.1Ugu> PMID:23752202; Cd44<tm1.1Ugu>/Cd44<tm1.1Ugu> PMID:23752202
- Pdcd1lg2: Pdcd1lg2<tm1Dmp>/Pdcd1lg2<tm1Dmp> PMID:15897272
- St3gal2: St3gal2<tm1Jxm>/St3gal2<tm1Jxm> PMID:23118208
- Igha: Igha<tm1Grh>/Igha<tm1Grh> PMID:11123296
- Lbr: Lbr<lym3>/Lbr<lym3> PMID:22105998
- Bcl6b: Bcl6b<tm1Dtf>/Bcl6b<tm1Dtf> PMID:15833813
- Tyrobp: Tyrobp<tm1Lll>/Tyrobp<tm1Lll> PMID:11021532
- Wipf1: Wipf1<tm1Geha>/Wipf1<tm1Geha> PMID:11869681
- Tcra (T cell receptor alpha chain): Tcra<tm1Mjo>/Tcra<tm1Mjo> PMID:7991563
- Sh2d2a (SH2 domain containing 2A): Sh2d2a<tm1Jbs>/Sh2d2a<tm1Jbs> PMID:10587356
- Bhlhe41: Bhlhe41<tm1.2Cdon>/Bhlhe41<tm1.2Cdon> PMID:19881507
- Lep: Lep<ob>/Lep<ob> PMID:20068132
- Cd247: Cd247<tm1Mhu>/Cd247<tm1Mhu> PMID:8223495
- Fcer1g: Fcer1g<tm1Tks>/Fcer1g<tm1Tks> PMID:10843660
- Pim2: Pim2<tm1Brn>/Pim2<tm1Brn> PMID:15199164
- Ccr2 (C-C motif chemokine receptor 2): Ccr2<tm1Ifc>/Ccr2<tm1Ifc> PMID:11015448
- Impdh1: Impdh1<tm1Bmi>/Impdh1<tm1Bmi> PMID:12944494
- Ackr4: Ackr4<tm1.1Rjbn>/Ackr4<tm1.1Rjbn> PMID:20562329
- Vav1: Vav1<tm1Tyb>/Vav1<tm1Tyb> PMID:16169499; Vav1<tm1Tyb>/Vav1<tm1Tyb> PMID:14623913; Vav1<tm1Tyb>/Vav1<tm1Tyb> PMID:17923690; 2 more
- Ksr1: Ksr1<tm1Shaw>/Ksr1<tm1Shaw> PMID:11940661
- Nup98: Nup98<tm1Bmaf>/Nup98<+> PMID:16546098
- Icos: Icos<tm1Mak>/Icos<tm1Mak> PMID:11343123
- Itk: Itk<tm1Litt>/Itk<tm1Litt> PMID:8777721; Itk<tm1Litt>/Itk<tm1Litt> PMID:10213685; Itk<tm1Litt>/Itk<tm1Litt> PMID:19009524
- Sash3: Sash3<tm1Hlz>/Sash3<tm1Hlz> PMID:16227612
- Ahnak: Ahnak<tm1Vtm>/Ahnak<tm1Vtm> PMID:18191595
- Hcls1: Hcls1<tm1Wtn>/Hcls1<tm1Wtn> PMID:7641686; Hcls1<tm2Wtn>/Hcls1<tm2Wtn> PMID:7641686
- Dock8: Dock8<tm1Ysfk>/Dock8<tm1Ysfk> PMID:22461490
- Il23a: Il23a<tm1.1Thak>/Il23a<tm1.1Thak> PMID:17277169
- Nedd4: Nedd4<Gt(XA209)Byg>/Nedd4<Gt(XA209)Byg> PMID:18931680; Nedd4<Gt(XB398)Byg>/Nedd4<Gt(XB398)Byg> PMID:18931680
- Trp53 (transformation related protein 53): Trp53<tm2Xu>/Trp53<tm2Xu> PMID:16757976
- Stat6: Stat6<tm1Aki>/Stat6<tm1Aki> PMID:8602263; Stat6<tm1Gru>/Stat6<tm1Gru> PMID:8624821
- Irf4: Irf4<tm1Mak>/Irf4<tm1Mak> PMID:8999800
- Ly9: Ly9<tm1Mckn>/Ly9<tm1Mckn> PMID:16365421
- Bcl10: Bcl10<tm1Mak>/Bcl10<tm1Mak> PMID:11163238
- Tarm1: Tarm1<tm1Yiw>/Tarm1<tm1Yiw> PMID:33397982
- Psmb10: Psmb10<tm1Mgro>/Psmb10<tm1Mgro> PMID:16709825
- Mapk3: Mapk3<tm1Gpg>/Mapk3<tm1Gpg> PMID:10558995
- Rap1a: Rap1a<tm1Tze>/Rap1a<tm1Tze> PMID:16382154
- Stat5b: Stat5b<tm1Hwd>/Stat5b<tm1Hwd> PMID:9841920
- Mapk8: Mapk8<tm1Wag>/Mapk8<tm1Wag> PMID:11157052
- Cd74: Cd74<tm1Liz>/Cd74<tm1Liz> PMID:11602620; Cd74<tm1Liz>/Cd74<tm1Liz> PMID:7553002
- Was: Was<tm1Sbs>/Was<tm1Sbs> PMID:9697838; Was<tm1Sbs>/Was<tm1Sbs> PMID:12807484; Was<tm1Sbs>/Was<tm1Sbs> PMID:19805221; 5 more
- Dclre1c: Dclre1c<tm2Mcow>/Dclre1c<tm2Mcow> PMID:15699179
- Dusp10: Dusp10<tm1Flv>/Dusp10<tm1Flv> PMID:15306813
- Tnfsf4: Tnfsf4<tm1Sug>/Tnfsf4<tm1Sug> PMID:12555678; Tnfsf4<tm1Shr>/Tnfsf4<tm1Shr> PMID:10626891
- Coro1a: Coro1a<tm1Jpie>/Coro1a<tm1Jpie> PMID:18345003
- Plau: Plau<tm1Mlg>/Plau<tm1Mlg> PMID:11891190
- Skil (SKI-like proto-oncogene): Skil<tm1Spw>/Skil<tm1Spw> PMID:12861029; Skil<tm2Spw>/Skil<tm2Spw> PMID:12861029
- Snrnp40: Snrnp40<em1Btlr>/Snrnp40<swp> PMID:31427773
- Ube2n: Ube2n<Gt(OST374154)Lex>/Ube2n<+> PMID:17404240
- Nfkbid: Nfkbid<tm1Clay>/Nfkbid<tm1Clay> PMID:17641034
- Arhgef6: Arhgef6<tm1Kdf>/Arhgef6<tm1Kdf> PMID:18378701
- Sell: Sell<tm1Pest>/Sell<tm1Pest> PMID:8976188
- Mirc14: Mirc14<tm1.2Flv>/Mirc14<tm1.2Flv> PMID:23623381
- Ptprc: Ptprc<tm1Mak>/Ptprc<tm1Mak> PMID:8334701
- Rel: Rel<tm1Grd>/Rel<tm1Grd> PMID:7649478; Rel<tm1Hcl>/Rel<tm1Hcl> PMID:10221648; Rel<tm1Hcl>/Rel<+> PMID:10221648
- Il4ra: Il4ra<tm1Tch>/Il4ra<tm1Tch> PMID:14557412
- Nfat5: Nfat5<tm1Snh>/Nfat5<+> PMID:15247420
- Ephb6: Ephb6<tm1Jwu>/Ephb6<tm1Jwu> PMID:15599401
- Prkdc: Prkdc<scid>/Prkdc<scid> PMID:6823332
- Il15ra: Il15ra<tm1Ama>/Il15ra<tm1Ama> PMID:18796634; Il15ra<tm1Wjl>/Il15ra<tm1Wjl> PMID:18796634
- Bhlhe40: Bhlhe40<tm1Tan>/Bhlhe40<tm1Tan> PMID:11668339
- Itgad (integrin, alpha D): Itgad<tm1Bll>/Itgad<tm1Bll> PMID:15210787
- Btla: Btla<tm1Kmm>/Btla<tm1Kmm> PMID:16237069
- Tnfrsf4: Tnfrsf4<tm1Nik>/Tnfrsf4<tm1Nik> PMID:10586044
- Tnfsf14: Tnfsf14<tm1Kpf>/Tnfsf14<tm1Kpf> PMID:12070288; Tnfsf14<tm1Ddy>/Tnfsf14<tm1Ddy> PMID:12807825
- Rasgrp1: Rasgrp1<lag>/Rasgrp1<lag> PMID:12932358; Rasgrp1<tm1.1Wz>/Rasgrp1<tm1.1Wz> PMID:22719950
- Lig4: Lig4<tm2.1Fwa>/Lig4<tm2.1Fwa> PMID:20133615
- Ppp3cb: Ppp3cb<tm1Jmk>/Ppp3cb<tm1Jmk> PMID:12091710; Ppp3cb<tm1Jmk>/Ppp3cb<tm1Jmk> PMID:16648267
- Cadm1 (cell adhesion molecule 1): Cadm1<Gt(Ayu21-W34)Imeg>/Cadm1<Gt(Ayu21-W34)Imeg> PMID:22084409
- Carmil2: Carmil2<bas>/Carmil2<tm1a(KOMP)Mbp> PMID:23793062; Carmil2<bas>/Carmil2<bas> PMID:23793062
- Rcan1: Rcan1<tm1Fmc>/Rcan1<tm1Fmc> PMID:12925851
- Rhoh (ras homolog family member H): Rhoh<tm1Brak>/Rhoh<tm1Brak> PMID:17119112
- Pgap3: Pgap3<tm1.1Ymra>/Pgap3<tm1.1Ymra> PMID:22227195
- Hr: Hr<hr>/Hr<hr> PMID:6447727
- Lif: Lif<tm1Phb>/Lif<tm1Phb> PMID:8497320; Lif<tm1Phb>/Lif<+> PMID:8497320
- Malt1: Malt1<tm1Mak>/Malt1<tm1Mak> PMID:14614861

Phenotype: decreased T cell proliferation
reduction in the ability of a naive T cell population to undergo rapid expansion by cell division in response to stimuli
Identifier: MP:0005095
Synonyms: decreased T-cell proliferation; impaired T cell proliferation; impaired T-cell proliferation; reduced T cell proliferation; reduced T-cell proliferation
Parent terms: is a decreased cell proliferation; is a abnormal T cell proliferation
